# GO0004707 map kinase activity

Organism: Homo sapiens
Source: miEAA, miRWalk GO mature

microRNAs (36):
- hsa-let-7a-5p
- hsa-let-7b-5p
- hsa-miR-100-5p
- hsa-miR-122-5p
- hsa-miR-124-3p
- hsa-miR-125b-5p
- hsa-miR-128-3p
- hsa-miR-141-3p
- hsa-miR-143-3p
- hsa-miR-15a-5p
- hsa-miR-15b-5p
- hsa-miR-181a-5p
- hsa-miR-181b-5p
- hsa-miR-181c-5p
- hsa-miR-181d-5p
- hsa-miR-192-5p
- hsa-miR-199a-3p
- hsa-miR-200a-3p
- hsa-miR-214-3p
- hsa-miR-215-5p
- hsa-miR-23a-3p
- hsa-miR-24-3p
- hsa-miR-28-5p
- hsa-miR-296-3p
- hsa-miR-30a-5p
- hsa-miR-320a-3p
- hsa-miR-320b
- hsa-miR-335-5p
- hsa-miR-34a-5p
- hsa-miR-423-3p
- hsa-miR-483-5p
- hsa-miR-744-5p
- hsa-miR-766-3p
- hsa-miR-769-5p
- hsa-miR-92b-3p
- hsa-miR-99a-5p
